# Prostate - Prostate glandular cells (cell type enriched in tissue)

Organism: Homo sapiens
Source: Human Protein Atlas

Genes (741):
ABAT, ABCC11, ABCC4, ABHD1, ABHD10, ABHD11, ABHD2, ACAA1, ACACA, ACAD8, ACADL, ACAT2, ACE, ACER1, ACLY, ACOT13, ACOX1, ACOXL, ACP2, ACP3, ACP4, ACP5, ACSL1, ACSL3, ACSM1,
ACSS1, ADGRG2, ADGRV1, ADI1, ADM2, ADRB1, AFF3, AGTRAP, ALDH1A3, ALDH4A1, ALOX12B, ALOX15B, AMD1, AMTN, ANKH, ANKRD66, ANO7, ANOS1, ANPEP, ANXA3, AOC1, AP1B1, AP1M2, AP1S1, APELA,
APOF, APPL2, AQP11, ARFGAP3, ARFGEF3, ARFIP2, ARG2, ARHGAP6, ARHGAP8, ARHGEF37, ARSD, ASTN2, ATF5, ATP2C1, ATP5MF, ATP6V0E2, ATP6V1G1, ATP8A1, AUH, AZGP1, BAIAP2, BAIAP2L1, BAIAP2L2, BANK1, BASP1,
BCAM, BCAS1, BDH1, BEND4, BEST3, BHLHA15, BIK, BKGD, BMPR1B, BNIP3, BRINP3, BSCL2, C11orf52, C17orf107, C19orf81, C1orf115, C1orf116, C1orf56, C1QTNF9B, C22orf42, C6orf52, C9orf152, CAB39L, CACNG4, CAMK2B,
CAMSAP3, CANT1, CARTPT, CATIP, CBFA2T2, CBX4, CCDC125, CCDC167, CCDC169, CCDC183, CCNC, CD177, CD24, CD320, CD38, CDC42EP5, CDH1, CDH26, CDYL2, CELF4, CENPN, CENPX, CEP15, CEP89, CERS4,
CFAP299, CFAP65, CFAP69, CFAP74, CFC1, CGREF1, CHCHD1, CHRM1, CHRNA2, CHRNA5, CIB1, CIMAP3, CITED1, CLDN3, CLGN, CLUL1, CNDP2, CNTNAP2, COA3, COBL, COBLL1, COL26A1, COPG1, COPZ1, CORO1B,
CPE, CPLX3, CPNE4, CRACR2A, CREB3, CREB3L4, CRISP2, CRYBA2, CRYBG1, CRYL1, CSGALNACT1, CST4, CTNNBIP1, CTNND2, CUX2, CWH43, CYB561, CYP3A43, CYP4F2, DACT2, DBI, DCXR, DEFB132, DEUP1, DHCR24,
DHCR7, DHDH, DHRS7, DHTKD1, DISP3, DLGAP1, DLGAP2, DMRTA1, DMXL1, DNAH5, DNAH7, DNALI1, DNASE2B, DOP1B, DPP4, DPYS, DSC2, DUSP16, EAF2, EBP, EDF1, EFCAB12, EGF, EHHADH, ELAPOR1,
ELFN2, ELK4, ELOVL2, ELOVL5, ELOVL7, EML5, ENHO, ENPP5, ENTPD2, EPB41L4B, EPHA10, EPHA5, EPHX2, EPN1, ERGIC1, ERP29, ERVH48-1, ESRRG, FAAH, FAAP24, FADS2, FAM111A, FAM135A, FAM174B, FAM221B,
FAM237B, FAM3B, FAM81A, FASN, FBXL8, FBXO16, FBXO25, FCN2, FEV, FFAR2, FHDC1, FKBP4, FOLH1, FOXA1, FOXA2, FRMPD1, FRMPD2, FTCD, FURIN, FYB2, GABRG3, GARIN5A, GCAT, GCNT2, GCSAML,
GFPT1, GGT1, GHRHR, GJB1, GLMP, GLO1, GLUD1, GLYATL1, GLYATL1B, GMNC, GMPPB, GMPR, GNG4, GNMT, GNPNAT1, GOLM1, GP2, GPR158, GPR160, GPRC5D, GPT2, GREB1, GRHL2, GRIN1, GRK3,
GSTZ1, GTF3C1, GTF3C6, GUCY2D, H1-0, H1-2, H2AC25, H2AC6, H2AJ, H2BC11, H2BC12, H2BC15, H2BC4, H3C6, H4C14, H4C8, HDLBP, HERPUD1, HGD, HHLA2, HID1, HLCS, HMG20B, HMGCS2, HOMER2,
HOXB13, HPN, HRH3, HSH2D, HYDIN, ICA1, IDH1, IDI1, IFT57, IGSF5, IHH, IL17RC, IL31RA, IL5RA, INHBC, IQGAP2, IRX4, ITIH6, ITLN2, IVD, IYD, JAKMIP1, JPT2, KBTBD11, KCNC2,
KCNH6, KCNJ11, KCNJ6, KCNN2, KDELR3, KDM4B, KIAA0319, KIF1A, KIF5C, KLK1, KLK15, KLK2, KLK3, KLK4, KREMEN2, LCP1, LDHD, LDLRAD1, LENG9, LGALSL, LMAN1L, LPAR3, LRATD1, LRRC26, LRRC51,
LRRC63, LRRC75B, LRRC9, LRRIQ1, LSS, LUZP2, LYSET, MAGEB17, MALT1, MAP7, MAP7D2, MAPK8IP2, MARCKSL1, MBOAT2, MCCC2, MEAF6, MESP1, MIEN1, MIOS, MIOX, MISP, MLPH, MMAB, MME, MMP26,
MOGAT2, MON1B, MPC2, MRPL41, MRPS23, MS4A8, MSMB, MSMO1, MT1F, MT1G, MTARC1, MTERF4, MUCL1, MVK, MYBPC1, MYH15, NAAA, NALF2, NANS, NAT1, NCAPD3, NCBP2L, NCMAP, NCOA4, NDRG1,
NDRG3, NDUFA7, NECAB3, NECTIN2, NEDD4L, NEFH, NEU1, NEU3, NHERF1, NHERF2, NIPAL3, NKAIN1, NKX3-1, NLRP8, NLRP9, NPDC1, NPY, NPY4R, NSUN7, NT5DC1, NTNG2, NUDT12, NUDT16L1, NUDT19, NUPR2,
NWD1, NXPH4, OAZ3, ODC1, OPRK1, OR10H1, OR2C3, OR2T8, OR51C1, OR51E1, OR51E2, OR51L1, ORMDL3, P3H2, P4HB, PABPC1L2A, PABPC1L2B, PABPN1L, PACSIN1, PAH, PAK1IP1, PAK4, PAQR4, PASK, PC,
PCSK1N, PCYT2, PDE11A, PDE8B, PDE9A, PDIA5, PDILT, PDXDC1, PEBP4, PERCC1, PEX11G, PGM3, PHF21B, PHGDH, PHLDA2, PHLDB3, PHOSPHO2, PICK1, PIGH, PKP1, PLA2G4F, PLA2G7, PLEKHB2, PLEKHH1, PLPP1,
PLPP5, PLPP6, PMEPA1, PNKD, PNPLA7, PODXL2, POLN, POTEE, POTEG, POTEH, POTEI, POTEM, POU5F1B, PPFIA3, PPM1E, PPM1H, PPP1R13B, PPP1R7, PPP3CA, PRAC1, PRAC2, PRIM2, PRKCZ, PRRT1B, PRSS8,
PSAT1, PSD4, PTOV1, PTPRJ, PTPRN2, PXMP2, PYCR1, PYCR3, QDPR, RAB1B, RAB27A, RAB27B, RAB3B, RAB3D, RAB3IP, RAB6C, RAB6D, RABEP2, RAC3, RAP1GAP, RASEF, RASL10A, RBM47, RCAN3, RDH11,
RDH12, REEP6, REXO5, RFPL1, RFPL2, RHBDD3, RHOU, RHPN2, RIBC2, RLN1, RLN2, RNF113B, RNF185, RNF41, RPS4Y2, RPS6KA6, RPS6KB2, RSPH1, RTN1, RWDD2A, SAPCD2, SAR1B, SARAF, SCAND3, SCGB1D2,
SDSL, SEC11C, SEC14L2, SEC23B, SEMA4G, SERP1, SEZ6L2, SFTPA2, SFXN2, SH3GL2, SH3RF1, SHC2, SHISA6, SHISA9, SHLD2, SHLD3, SHROOM2, SHTN1, SI, SIDT2, SIM2, SLC12A2, SLC12A8, SLC13A3, SLC15A1,
SLC15A2, SLC16A8, SLC22A10, SLC22A17, SLC22A23, SLC23A1, SLC25A1, SLC25A16, SLC25A18, SLC25A37, SLC26A5, SLC27A2, SLC29A4, SLC2A10, SLC30A4, SLC31A1, SLC33A2, SLC35E1, SLC35F2, SLC38A11, SLC39A6, SLC39A7, SLC44A4, SLC45A3, SLC50A1,
SLC52A3, SLC5A8, SLC6A11, SLC6A19, SLC7A13, SLC7A4, SLC7A8, SLC9A2, SLCO5A1, SMCO4, SMIM14, SMIM24, SMIM28, SMIM32, SMS, SNRPN, SOAT1, SOFU1, SORD, SOX14, SPAG6, SPATA13, SPATA17, SPATC1L, SPDEF,
SPINK8, SPR, SPTBN2, SS18L2, STARD10, STEAP1, STEAP2, STK39, STX19, STX5, STYK1, STYXL1, SULT2B1, SYAP1, SYNE4, SYNGR2, SYT13, SYT14, SYT16, SYT7, SYTL1, TARBP1, TBL1XR1, TBL1Y, TCTA,
TDP2, TDRD5, TDRKH, TENM1, TESK2, TEX14, TFF3, TFPT, THOP1, TINCR, TM7SF2, TMCO4, TMED3, TMEM121B, TMEM125, TMEM132D, TMEM134, TMEM141, TMEM178B, TMEM192, TMEM210, TMEM220, TMEM254, TMEM268, TMEM79,
TMPRSS2, TMSB15A, TOMT, TPD52, TPMT, TRAPPC6A, TRGC1, TRGC2, TRGV2, TRGV3, TRGV8, TRGV9, TRIM24, TRIM36, TRIM58, TRPM4, TRPM8, TRPV6, TSPAN8, TSTD1, TTC38, TTC39A, TTC6, TTLL2, TUBA3D,
TUT7, TXNDC11, TXNDC16, TXNRD2, UBE2J1, UMOD, UNC13B, UNC5D, UNC80, UPK3A, USP43, VEGFA, VIPR1, VSTM2L, WDR93, WNK4, WWC1, XBP1, YIPF1, ZBTB42, ZC3H12A, ZFR2, ZG16B, ZNF233, ZNF350,
ZNF432, ZNF532, ZNF563, ZNF589, ZNF613, ZNF649, ZNF674, ZNF697, ZNF761, ZNF789, ZNF813, ZNF827, ZNF875, ZP1, ZSCAN1, ZYG11A
